Organism: Mus musculus
Source: miEAA, miRWalk GO mature

microRNAs (16):
- mmu-miR-136-5p
- mmu-miR-15a-5p
- mmu-miR-17-5p
- mmu-miR-181a-5p
- mmu-miR-24-3p
- mmu-miR-26a-5p
- mmu-miR-301b-3p
- mmu-miR-30e-5p
- mmu-miR-324-3p
- mmu-miR-340-5p
- mmu-miR-425-5p
- mmu-miR-541-5p
- mmu-miR-758-3p
- mmu-miR-7b-5p
- mmu-miR-9-5p
- mmu-miR-92a-3p

microRNA set: GO0033267 axon part
